JVE015
Homo sapiens, Harmonizome dataset DepMap CRISPR Gene Dependency

Colon Adenocarcinoma cell line (Cancer Dependency Map)

Link: https://depmap.org/portal/cell_line/ACH-002654
Set type: cell line
Association: gene-cell line associations by sensitivity of cell line to gene knockdown
Measurement: relative cell proliferation

Genes (900):
ART5, SPP1, NXPE2, C1QTNF3, RTP1, FBXO39, PCDHB8, FCMR, STK24, ABRAXAS2, OR1J2, PRKG1, KIF26A, PDE8A, PRAG1, SST, C2CD2, CD247, TMEM47, SLC35F1, SAGE1, TAS1R3, TNFSF8, E2F2, MON1B,
TTN, IFNA2, TMEM132D, NACC2, GPR119, CCDC170, OR2M3, UBAC1, DCLRE1C, ARHGAP12, PNMA8A, DGKG, PDLIM7, ZC3HAV1L, OR3A1, SUN1, SCN3B, NMBR, PCDHB3, PTX3, HHAT, SLC39A6, BCORL1, KRTAP10-8, MYCT1,
FGF13, SP100, SLC24A1, PPIF, C10orf105, TASP1, TBC1D21, SBK2, CSF1R, LITAF, NRARP, ATOX1, CHST9, NRG3, SLC9A8, C1QL3, NKX6-2, RNF113B, SIRPB1, ZNF266, ZFP42, OBSL1, TBXA2R, DDO, ZNF32,
SIGLECL1, PHF6, KIAA1191, FAM20C, ERMARD, FAM171A1, GBP2, UCKL1, DEFB1, PCDHGA4, KRCC1, HAS1, PCDHGA3, SNX20, DNAAF1, GYPE, KNDC1, PDX1, CYP4F12, CALB2, SPARCL1, OTUD3, TPO, NODAL, ACAN,
PIP5KL1, CCL25, TPSG1, INSC, SNED1, GPBAR1, PNMA6A, SLC13A3, RFNG, TREML4, RNF213, TBC1D9, ABHD4, JMJD1C, HBZ, GFRA3, TUBB4A, C10orf67, OR6X1, MRGPRE, IFNLR1, AMER1, LRP11, COL1A2, TNNT1,
SLC22A16, BAG3, PRAMEF12, DHCR7, SIGLEC9, TUBB2A, NPDC1, NUDT1, OR14A16, ZNF512, HAGHL, NLRC4, FCN2, TTLL9, TRIM42, TBC1D14, TACR2, CHRNA10, ZNF512B, CDKL1, OR2B11, TTYH1, AP3M1, RTP3, TMEM86B,
ZDHHC19, GAREM2, TRIM68, ECRG4, KRTAP10-11, FOXG1, KIRREL1, ZNF208, ATP7A, PCDHB13, COL16A1, SPRY4, SIRPB2, THAP10, GABRG2, PIP, ARAP1, IKBIP, TMED3, IFT122, IL27RA, SLITRK4, REEP6, CRISPLD2, RAD52,
AGER, TRIP12, C1orf198, OLIG3, NTM, CMPK2, ARHGAP9, DNAJC5, NECTIN1, ISL2, ENPP1, EIF2D, IRX4, NEO1, MDK, OR2T8, CACUL1, SDC3, CLPTM1L, FKBP1B, FREM2, KIF6, CCDC177, CPLX3, PTPN13,
PRF1, EGFL7, ZNF169, DGCR6L, RIMS2, OR52N2, DUSP26, HERC2, CLCN4, FAM217B, OPN5, GPC6, CDHR2, SYCE1L, CNTN2, NTF4, ABHD12B, KRTAP13-4, GGA3, KCTD9, EOLA1, TREML2, TEX19, ZBTB44, KCNA5,
OTX1, UBR3, LRRC14, ATP6V1C2, ATP13A4, TBC1D16, DCAF17, OR13F1, TNK2, BEST1, GALNT14, PPP1R12C, STOX1, ZBTB43, GBGT1, IQCE, POMC, HADHB, TRARG1, ZNF621, ZNF248, TMEM174, NPTX2, MAP6D1, GHRL,
NXNL1, FRRS1L, ZNF317, PLA2G2D, IFNL2, FYTTD1, CD74, NIF3L1, FMOD, VIP, GMPR, BSN, CHRNA5, IFNA21, LHPP, CACNA1C, RPH3AL, LAMA4, RFLNA, PLEKHG5, OR51G2, SENP8, CHMP1A, IL23R, POMT1,
LHX3, ALKAL2, KCNA6, NR2F6, SCN2A, KRT6A, MTNR1B, SLC22A23, SLC38A10, FAM241B, NRSN1, HNRNPH2, TMTC1, DRD1, RARRES2, RCAN1, GRAMD1B, MELTF, CORO1C, EHD3, RNF167, NKX1-2, OTUD6B, UGT2A3, DND1,
DZANK1, OLAH, RTL8B, TMEM163, AMOT, SCCPDH, HLA-C, SLC13A1, TPRG1, ADAM20, CCDC63, ARX, ACTA1, GMEB2, OR2J3, CTSE, BCKDK, NALCN, ARFGAP3, CSMD3, CACNA1S, OAF, PKN1, DMRT1, SPATS2L,
COLEC11, KIFAP3, TCERG1L, SLCO6A1, SAMSN1, EXOC3L4, DIPK2B, DEPTOR, SLCO3A1, TRMU, HOMER3, EPHB3, FES, SLC10A2, ARMC9, ST6GALNAC6, DGLUCY, GAS2, RIPPLY1, ARL10, CREB5, TRIM14, NEURL4, MB21D2, GSC,
EIF2AK2, CCSER1, CTCFL, EGF, CTXN3, ZC4H2, CELA3A, PLCH2, CLEC5A, CLNK, DRAM1, ALOX15, NTS, OR6C75, DNMT3L, TMEM82, ELOVL2, LPA, ZNF454, PKN3, ANKS6, UNC5B, ZDHHC24, APEX2, MTHFS,
OR1L3, PPP2R5C, INMT, SGTB, SLC2A9, BRMS1L, SCPEP1, PCDHA9, NKX2-8, PRR22, RFPL3, JAZF1, RASSF6, PSMD9, ENTPD5, BLOC1S5, BANF2, TMEM198, SMIM17, ZSCAN1, CORO7, OR2AT4, CCDC166, CCDC136, PPP1R26,
RIPPLY3, NABP1, CES1, RHCE, CHLSN, BRSK2, KRTAP4-8, ICAM5, PTPN20, PTRH1, CLDN23, SHLD1, DLL1, CEP112, SHH, SEPTIN8, FGGY, EBLN1, MCTP1, TNS1, EPB41L2, PRKAA2, MLN, PCDHA3, NSD2,
KGD4, BMP4, CYTH3, OSTN, SH3TC1, ZEB1, GKAP1, ENKUR, IL17RB, COL13A1, SDC1, CIB4, LMO1, CLDN11, FAM167A, LIMA1, CPS1, TCP11L2, OR6N1, MCRIP2, SIGLEC7, DMRT3, OR8B2, SLC4A11, OR8I2,
POPDC2, CXCL17, PRSS50, AOC1, SLC3A1, KRTAP5-9, NSG2, TMEM266, RNF169, CBS, PDLIM3, ABRA, PRKAR2B, C5orf24, SPATA31E1, ABCB9, FNDC8, CARD8, PCDHA5, ZBED6, IFITM2, TIE1, ASIC5, KLC1, OCM,
IL36G, ZNF836, ZNF773, EGR2, PAQR7, DCUN1D3, NTRK3, CYP4V2, ABCC5, HMX1, CHST1, MUC12, UBE2B, RAMP1, NKIRAS2, MTHFR, ZG16B, LRIT3, EPHA3, CCDC8, PIWIL2, SACK1H, PCBP3, CDH22, HDGFL2,
ARFIP2, CCDC146, KRTCAP3, GSDMD, NECTIN3, SLC24A3, RGS6, SPART, HELB, RGS21, ITLN2, WWC1, FAM168B, MORF4L2, ZSWIM2, PRB2, SMCO1, PPP1R3C, NIBAN2, PGBD1, DYDC1, RXRA, GPR156, METRN, FMN2,
VAV2, NFAM1, ACY1, DNMT3A, MYADML2, CCDC88C, TMEM144, SYCP2, SSC4D, C19orf81, LAMB2, ERLN, OR2T29, ZNF606, PLA2G4E, EPCIP, DPRX, AP4M1, CD93, ITGB1, C2orf72, GARIN3, SIGLEC6, LYPD2, ZIC5,
SULT4A1, PEBP1, FUCA1, MMP1, RCSD1, MAP3K13, TMEM141, GSTP1, ZNF521, RAB9B, ALDH3B2, ZNF20, CLPS, PCDHGA7, C12orf43, KRT79, SLC22A4, DAO, NEURL2, BPNT1, CGAS, EPHA8, MED13, PDYN, NELL2,
TECPR1, CLIC6, BDKRB1, THOP1, KHK, MYO1E, OPCML, TSHR, HIKESHI, PCSK1N, DNAL4, MSANTD4, SLC7A6, OR8H3, B3GALNT1, MADCAM1, TIGD5, C20orf141, C20orf96, SYTL1, HSD17B3, G3BP2, F11, SOCS5, TFF1,
NNMT, TIMP1, PLPP7, L3MBTL2, DYSF, ANXA5, CROCC, UCN2, SORT1, SPAM1, PRR23C, IFI27L1, ASCL2, CCDC27, OR2T5, RADIL, GLRX, CLK4, GUCD1, MOSMO, MYO9B, PDPR, RESP18, ERICH6B, CFB,
SVEP1, PCP2, PALD1, KLHL14, CYP2A13, SLC66A1, ANKAR, MAPK1IP1L, RTN1, ZSCAN18, TXNDC12, DPF3, DNAAF3, ZNF835, CACNA1B, RNF212, TSPAN9, DDB2, LYZL4, GLT6D1, SBF1, SLC25A20, MAN2A1, SHISA3, DTNB,
ZNF879, CAV3, ADCY3, CAPN14, CRACDL, KLHL10, CRYGS, OR2T2, ZNF229, CATSPER4, CXCL13, CRIP2, FAM110C, TTLL11, MYL2, EGFL6, C16orf46, RTL8C, CLDN3, MARCHF8, SPICE1, PPP1R1C, PCDHA6, ZNF550, KIFC2,
CRYGD, OXGR1, ALX1, KLHL35, OR2T4, SDF2L1, SP110, PPP1R15A, HEATR5B, KRTAP12-2, USP54, MOK, EPHB2, ESRP2, LMAN2, PIGT, RIPK3, PROSER1, SMIM1, PRKAR1B, TET3, C11orf16, MT1M, ADRA2B, RGS14,
ARMC10, FHL2, ZNF853, RGS13, MISP, KRT27, HKDC1, OXLD1, HACD4, FKBP10, OR4S1, ARMC2, GML, MS4A8, PTGR2, NUP188, ACAD11, G0S2, MUC21, OR2L3, OR6T1, PCDH11X, PRIMA1, TECRL, FGB,
SH3PXD2B, BPIFB2, PTN, HOXB1, ZDHHC11, SYTL3, KDM1B, RD3, RAET1G, GON7, DGKE, SDK1, HNRNPD, HPS3, SPINT4, ZNF155, IFNA4, BIK, NAALADL2, ANGPTL2, CXCR2, VDAC3, FRMD4B, ZGPAT, KRT84,
PWWP3A, CDH26, CH25H, SLC22A1, HTR3B, CASTOR2, ZNF709, NHERF4, PITPNM3, GAREM1, ZCCHC14, PLG, FLRT2, SMIM11, CRABP1, KIR3DL1, PARVG, ACE2, NMRK2, PCDHGA5, IFNA14, ZNF503, OTUD5, COL5A2, IP6K1,
C8orf34, OCM2, NSUN3, JMJD4, WFDC2, PRCP, DISP2, NLRP6, RXFP2, TSACC, PLEKHN1, ELK3, CSDC2, VIT, CYP39A1, CNTNAP2, ZFAND4, FGF14, CIAO2A, KCNG1, ZNF24, MYLK4, RNF126, ZNF268, SPMIP4,
SHANK1, SSTR4, OR51T1, KAZN, GLP1R, ST6GALNAC5, SHARPIN, WNT3, ITPKA, BCLAF3, SEPTIN5, SHISA7, LECT2, LILRB5, KRT13, LILRA4, ATP2B4, SMOC2, HTRA1, TNN, CNOT4, ZFP90, ESYT2, NPR3, SLC29A3,
SSMEM1, HEXD, LYG1, MYO3A, MSH2, KRTAP19-3, ITM2C, MPV17, STKLD1, WASF1, CXCL1, ZNF672, PRMT8, LPIN2, BICDL2, ACSL6, NAT14, GPR137C, C12orf56, KRT19, SLC35G6, MAGEA6, RNF26, PRELID2, HOXD13,
RBMS3, L1TD1, IFT46, TTC24, FOXM1, IRAK2, HIF1A, SEC24A, RCBTB1, ZNF597, JAKMIP3, WDR20, PIP5K1B, HTR3A, KCNAB2, ST6GALNAC1, OR2M2, C11orf21, GPRC5C, ALPI, SLC25A16, CLEC4A, GSG1L, FGF17, ZNF615,
MAPKBP1, LPCAT1, DNAH3, CLVS2, TTC39A, FCGR2A, KLK3, C3orf18, KDELR3, SESN2, DNAJB12, RMDN3, DESI1, SLC4A4, MZB1, AGT, VWA7, SFTPC, EREG, SIRT6, IL32, DPP7, ULBP1, PIM3, MYO3B
